Organism: Homo sapiens
Source: miEAA, GO Annotations indirect mature

microRNAs (359):
hsa-let-7b-5p, hsa-miR-103b, hsa-miR-10a-5p, hsa-miR-1178-3p, hsa-miR-122-5p, hsa-miR-1226-5p, hsa-miR-1228-3p, hsa-miR-1233-5p, hsa-miR-1238-3p, hsa-miR-1247-3p, hsa-miR-1248, hsa-miR-1250-3p, hsa-miR-125a-5p, hsa-miR-1264, hsa-miR-1265, hsa-miR-1273h-5p, hsa-miR-1277-5p, hsa-miR-128-3p, hsa-miR-1285-5p, hsa-miR-1288-5p, hsa-miR-129-5p, hsa-miR-1303, hsa-miR-1304-3p, hsa-miR-1304-5p, hsa-miR-130b-5p,
hsa-miR-132-3p, hsa-miR-140-3p, hsa-miR-141-3p, hsa-miR-141-5p, hsa-miR-142-3p, hsa-miR-143-5p, hsa-miR-149-3p, hsa-miR-151a-5p, hsa-miR-151b, hsa-miR-153-5p, hsa-miR-155-3p, hsa-miR-15a-5p, hsa-miR-15b-5p, hsa-miR-16-5p, hsa-miR-181a-5p, hsa-miR-1827, hsa-miR-186-3p, hsa-miR-186-5p, hsa-miR-190a-3p, hsa-miR-1910-3p, hsa-miR-1914-5p, hsa-miR-1915-5p, hsa-miR-192-5p, hsa-miR-193b-5p, hsa-miR-195-5p,
hsa-miR-197-3p, hsa-miR-19b-3p, hsa-miR-200a-3p, hsa-miR-200c-5p, hsa-miR-204-5p, hsa-miR-20a-3p, hsa-miR-21-5p, hsa-miR-211-5p, hsa-miR-215-3p, hsa-miR-215-5p, hsa-miR-216a-3p, hsa-miR-216b-3p, hsa-miR-218-5p, hsa-miR-22-3p, hsa-miR-24-3p, hsa-miR-2682-3p, hsa-miR-26b-5p, hsa-miR-302c-5p, hsa-miR-30a-5p, hsa-miR-30b-3p, hsa-miR-30c-1-3p, hsa-miR-30c-2-3p, hsa-miR-3116, hsa-miR-3120-5p, hsa-miR-3122,
hsa-miR-3126-5p, hsa-miR-3135b, hsa-miR-3138, hsa-miR-3143, hsa-miR-3145-3p, hsa-miR-3148, hsa-miR-3149, hsa-miR-3152-5p, hsa-miR-3155a, hsa-miR-3155b, hsa-miR-3165, hsa-miR-3170, hsa-miR-3174, hsa-miR-3178, hsa-miR-3185, hsa-miR-3187-3p, hsa-miR-3190-3p, hsa-miR-32-5p, hsa-miR-329-3p, hsa-miR-330-3p, hsa-miR-331-3p, hsa-miR-335-3p, hsa-miR-335-5p, hsa-miR-33a-3p, hsa-miR-33b-3p,
hsa-miR-342-3p, hsa-miR-3529-5p, hsa-miR-3612, hsa-miR-3613-3p, hsa-miR-3614-5p, hsa-miR-3615, hsa-miR-362-3p, hsa-miR-362-5p, hsa-miR-3622a-3p, hsa-miR-3622b-3p, hsa-miR-3622b-5p, hsa-miR-363-5p, hsa-miR-3649, hsa-miR-3652, hsa-miR-3661, hsa-miR-3663-5p, hsa-miR-3664-5p, hsa-miR-3672, hsa-miR-3681-3p, hsa-miR-3689a-3p, hsa-miR-3689b-3p, hsa-miR-3689c, hsa-miR-3689d, hsa-miR-369-3p, hsa-miR-3690,
hsa-miR-3692-3p, hsa-miR-3714, hsa-miR-371a-5p, hsa-miR-371b-5p, hsa-miR-372-5p, hsa-miR-373-5p, hsa-miR-374a-5p, hsa-miR-374b-5p, hsa-miR-376a-5p, hsa-miR-377-3p, hsa-miR-377-5p, hsa-miR-379-5p, hsa-miR-382-3p, hsa-miR-382-5p, hsa-miR-383-3p, hsa-miR-3913-5p, hsa-miR-3941, hsa-miR-3978, hsa-miR-409-3p, hsa-miR-410-3p, hsa-miR-411-5p, hsa-miR-4266, hsa-miR-4282, hsa-miR-4284, hsa-miR-431-5p,
hsa-miR-4312, hsa-miR-4315, hsa-miR-4318, hsa-miR-4320, hsa-miR-4330, hsa-miR-4427, hsa-miR-4430, hsa-miR-4433a-3p, hsa-miR-4435, hsa-miR-4436b-5p, hsa-miR-4438, hsa-miR-4442, hsa-miR-4446-5p, hsa-miR-4451, hsa-miR-4456, hsa-miR-4494, hsa-miR-450a-1-3p, hsa-miR-450b-3p, hsa-miR-4510, hsa-miR-4514, hsa-miR-4520-3p, hsa-miR-4524a-3p, hsa-miR-4524b-3p, hsa-miR-4528, hsa-miR-4537,
hsa-miR-4540, hsa-miR-455-3p, hsa-miR-4638-3p, hsa-miR-4640-5p, hsa-miR-4645-5p, hsa-miR-4650-3p, hsa-miR-4652-3p, hsa-miR-4662a-5p, hsa-miR-4668-5p, hsa-miR-4673, hsa-miR-4676-5p, hsa-miR-4679, hsa-miR-4692, hsa-miR-4695-5p, hsa-miR-4701-5p, hsa-miR-4714-5p, hsa-miR-4716-5p, hsa-miR-4726-5p, hsa-miR-4728-5p, hsa-miR-4743-3p, hsa-miR-4753-3p, hsa-miR-4755-3p, hsa-miR-4755-5p, hsa-miR-4760-3p, hsa-miR-4760-5p,
hsa-miR-4779, hsa-miR-4781-3p, hsa-miR-4786-5p, hsa-miR-4789-3p, hsa-miR-4789-5p, hsa-miR-4790-5p, hsa-miR-4799-5p, hsa-miR-4800-5p, hsa-miR-4803, hsa-miR-483-5p, hsa-miR-484, hsa-miR-492, hsa-miR-499b-5p, hsa-miR-5002-5p, hsa-miR-5006-3p, hsa-miR-500a-5p, hsa-miR-500b-3p, hsa-miR-500b-5p, hsa-miR-501-5p, hsa-miR-5011-5p, hsa-miR-504-3p, hsa-miR-5088-3p, hsa-miR-5089-5p, hsa-miR-514a-5p, hsa-miR-515-3p,
hsa-miR-5197-3p, hsa-miR-519e-3p, hsa-miR-520f-5p, hsa-miR-541-3p, hsa-miR-548ae-3p, hsa-miR-548ah-3p, hsa-miR-548aj-3p, hsa-miR-548am-3p, hsa-miR-548aq-3p, hsa-miR-548az-5p, hsa-miR-548b-3p, hsa-miR-548c-3p, hsa-miR-548j-3p, hsa-miR-548l, hsa-miR-548m, hsa-miR-548n, hsa-miR-548p, hsa-miR-548s, hsa-miR-548t-5p, hsa-miR-548u, hsa-miR-548x-3p, hsa-miR-550a-3p, hsa-miR-550b-3p, hsa-miR-552-5p, hsa-miR-5580-3p,
hsa-miR-5582-3p, hsa-miR-5680, hsa-miR-5684, hsa-miR-5692a, hsa-miR-5692b, hsa-miR-5692c, hsa-miR-5693, hsa-miR-5694, hsa-miR-5698, hsa-miR-575, hsa-miR-588, hsa-miR-603, hsa-miR-6072, hsa-miR-6073, hsa-miR-6077, hsa-miR-6079, hsa-miR-6086, hsa-miR-6089, hsa-miR-6127, hsa-miR-6129, hsa-miR-6130, hsa-miR-6131, hsa-miR-6133, hsa-miR-6134, hsa-miR-615-3p,
hsa-miR-616-5p, hsa-miR-623, hsa-miR-631, hsa-miR-642a-3p, hsa-miR-642b-3p, hsa-miR-6499-3p, hsa-miR-6499-5p, hsa-miR-650, hsa-miR-6508-3p, hsa-miR-6509-3p, hsa-miR-651-3p, hsa-miR-6511a-5p, hsa-miR-6513-5p, hsa-miR-6516-5p, hsa-miR-654-5p, hsa-miR-661, hsa-miR-670-3p, hsa-miR-6715b-3p, hsa-miR-6724-5p, hsa-miR-6728-5p, hsa-miR-6731-5p, hsa-miR-6734-5p, hsa-miR-6745, hsa-miR-675-5p, hsa-miR-6765-3p,
hsa-miR-6768-5p, hsa-miR-6769a-5p, hsa-miR-6769b-5p, hsa-miR-6773-3p, hsa-miR-6773-5p, hsa-miR-6778-5p, hsa-miR-6779-5p, hsa-miR-6780a-5p, hsa-miR-6781-3p, hsa-miR-6785-5p, hsa-miR-6788-5p, hsa-miR-6790-3p, hsa-miR-6799-5p, hsa-miR-6804-5p, hsa-miR-6807-5p, hsa-miR-6817-3p, hsa-miR-6819-3p, hsa-miR-6821-3p, hsa-miR-6823-5p, hsa-miR-6832-5p, hsa-miR-6834-5p, hsa-miR-6836-3p, hsa-miR-6838-3p, hsa-miR-6843-3p, hsa-miR-6848-3p,
hsa-miR-6851-5p, hsa-miR-6855-5p, hsa-miR-6858-3p, hsa-miR-6864-3p, hsa-miR-6872-3p, hsa-miR-6873-3p, hsa-miR-6875-5p, hsa-miR-6877-3p, hsa-miR-6878-5p, hsa-miR-6879-3p, hsa-miR-6883-5p, hsa-miR-6888-3p, hsa-miR-6890-5p, hsa-miR-6891-3p, hsa-miR-7-5p, hsa-miR-7106-5p, hsa-miR-7110-3p, hsa-miR-7114-5p, hsa-miR-7161-5p, hsa-miR-7162-3p, hsa-miR-769-3p, hsa-miR-769-5p, hsa-miR-7847-3p, hsa-miR-7977, hsa-miR-8055,
hsa-miR-8057, hsa-miR-8061, hsa-miR-8085, hsa-miR-8087, hsa-miR-8485, hsa-miR-887-5p, hsa-miR-921, hsa-miR-924, hsa-miR-92a-2-5p

microRNA set: protein quality control for misfolded or incompletely synthesized proteins (GO:0006515)
